Compound: mepivacaine
Species: Homo sapiens
Database: DSigDB
Evidence: ChEMBL activity

Targets (4):
- CYP1A2 (cytochrome P450 family 1 subfamily A member 2)
- CYP2C19 (cytochrome P450 family 2 subfamily C member 19)
- CYP2C9 (cytochrome P450 family 2 subfamily C member 9)
- CYP2D6 (cytochrome P450 family 2 subfamily D member 6 (gene/pseudogene))
